# Fahr's disease

Organism: Homo sapiens
Source: Comparative Toxicogenomics Database

Marker or mechanism genes (7):
- SLC20A2 (solute carrier family 20 member 2): PMID 22327515
- XPR1 (xenotropic and polytropic retrovirus receptor 1): OMIM 213600
- MYORG (myogenesis regulating glycosidase): OMIM 213600
- NAA60 (N-alpha-acetyltransferase 60, NatF catalytic subunit): OMIM 213600
- JAM2 (junctional adhesion molecule 2): OMIM 213600
- PDGFRB (platelet derived growth factor receptor beta): OMIM 213600
- PDGFB (platelet derived growth factor subunit B): PMID 23913003

Identifier: MESH:C536275
